Organism: Sus scrofa
Source: Gene Ontology annotations
Aspect: biological process
Evidence codes: IBA biological aspect of ancestor; IEA electronic annotation

Genes annotated directly (4):
- CHCHD10 (coiled-coil-helix-coiled-coil-helix domain containing 10): involved in, IEA
- CHCHD3 (coiled-coil-helix-coiled-coil-helix domain containing 3): involved in, IBA
- GHITM (growth hormone inducible transmembrane protein): involved in, IBA; IEA
- LETM1 (leucine zipper and EF-hand containing transmembrane protein 1): involved in, IEA

Further genes annotated to more specific terms (22):
- MICOS13 (mitochondrial contact site and cristae organizing system subunit 13)
- APOO (apolipoprotein O)
- UQCC3 (ubiquinol-cytochrome c reductase complex assembly factor 3)
- TIMM22
- BCS1L (BCS1 homolog, ubiquinol-cytochrome c reductase complex chaperone)
- APOOL (apolipoprotein O like)
- COX18 (cytochrome c oxidase assembly factor COX18)
- CHCHD6 (coiled-coil-helix-coiled-coil-helix domain containing 6)
- TIMM29
- IMMT
- ROMO1 (reactive oxygen species modulator 1)
- MAIP1 (matrix AAA peptidase interacting protein 1)
- TIMM10B
- TIMM9
- MIMS1
- TMEM126A (transmembrane protein 126A)
- TIMM13
- LOC102159422
- DNAJC11 (DnaJ heat shock protein family (Hsp40) member C11)
- OXA1L
- TIMM8A
- TOMM70

GO term: inner mitochondrial membrane organization
A process that is carried out at the cellular level which results in the assembly, arrangement of constituent parts, or disassembly of the mitochondrial inner membrane.
Identifier: GO:0007007
Synonyms: inner mitochondrial membrane organisation; mitochondrial inner membrane organization
Parent terms: is a mitochondrial membrane organization
Child terms with annotated genes: protein insertion into mitochondrial inner membrane from matrix (5); cristae formation (8); protein insertion into mitochondrial inner membrane (9); mitochondrial inner membrane fusion (1)
